# malate transmembrane transport

Organism: Gallus gallus
Source: Gene Ontology annotations
Aspect: biological process
Evidence codes: IBA biological aspect of ancestor

A process in which a malate ion is transported across a membrane.

Genes annotated directly (1):
- SLC25A10 (solute carrier family 25 member 10): involved in, IBA

Identifier: GO:0071423
Synonyms: malate membrane transport; transmembrane malate transport
Parent terms: is a malate transport; is a carboxylic acid transmembrane transport
